Phenotype: tracheal metamere 2
Species: Drosophila melanogaster
Database: FlyBase phenotype annotations (phenotypic class, or the anatomical structure affected)
Description: Segmental unit of the tracheal system that is mainly found in the metathoracic segment.
Identifier: FBbt:00005027
Synonyms: Tr2
Parent terms: is a dorsal ectoderm derivative; is a thoracic tracheal metamere
Child terms with annotated genes: embryonic/larval dorsal tracheal branch 2 (3); embryonic/larval ganglionic tracheal branch 2 (3); larval ventral tracheal anastomosis 2 (1)

Genes whose perturbation gives this phenotype (2):
- hid (head involution defective): hid<RNAi.hs> (cold sensitive) PMID:16198330
- bnl (branchless): bnl<00857> (embryonic stage) PMID:8978613

Further genes annotated to more specific terms (6):
- comm (commissureless)
- esg (escargot)
- Sec5 (Secretory 5)
- sty (sprouty)
- tkv (thickveins)
- unpg (unplugged)
